# cholesterol transport

Organism: Xenopus laevis
Source: Gene Ontology annotations
Aspect: biological process
Evidence codes: IEA electronic annotation

The directed movement of cholesterol, cholest-5-en-3-beta-ol, into, out of or within a cell, or between cells, by means of some agent such as a transporter or pore.

Genes annotated directly (3):
- cetp.L (cholesteryl ester transfer protein L homeolog): acts upstream of or within, IEA
- npc1.L (NPC intracellular cholesterol transporter 1 L homeolog): acts upstream of or within, IEA
- npc1l1.L (NPC1 like 1 L homeolog): acts upstream of or within, IEA

Further genes annotated to more specific terms (8):
- star.L (steroidogenic acute regulatory protein L homeolog)
- relch.S (RAB11 binding and LisH S homeolog)
- stard4.L (StAR related lipid transfer domain containing 4 L homeolog)
- abcg1.L (ATP binding cassette subfamily G member 1 L homeolog)
- relch.L (RAB11 binding and LisH L homeolog)
- npc2.L (Niemann-Pick disease, type C2 L homeolog)
- abca5.L (ATP binding cassette subfamily A member 5 L homeolog)
- npc2.S (Niemann-Pick disease, type C2 S homeolog)

Identifier: GO:0030301
Parent terms: is a sterol transport
Child terms with annotated genes: intracellular cholesterol transport (6); cholesterol efflux (1); reverse cholesterol transport (2)
